Gene set: PMC6299112 F4
Species: Homo sapiens
Database: Enrichr library PFOCR Pathways 2023
Study: PMC6299112
Set type: genes read from a pathway figure of a published paper
Resource: https://pfocr.wikipathways.org/

Genes (13):
- PTEN (phosphatase and tensin homolog)
- MTOR (mechanistic target of rapamycin kinase)
- GSK3B (glycogen synthase kinase 3 beta)
- BDNF (brain derived neurotrophic factor)
- AKT2 (AKT serine/threonine kinase 2)
- ERBB4 (erb-b2 receptor tyrosine kinase 4)
- SYN3 (synapsin III)
- NSF (N-ethylmaleimide sensitive factor, vesicle fusing ATPase)
- MIB1 (MIB E3 ubiquitin protein ligase 1)
- CPLX1 (complexin 1)
- PDK1 (pyruvate dehydrogenase kinase 1)
- SYT1 (synaptotagmin 1)
- RICTOR (RPTOR independent companion of MTOR complex 2)
